Organism: Rattus norvegicus
Source: Gene Ontology annotations
Aspect: molecular function
Evidence codes: IBA biological aspect of ancestor; IDA direct assay; IEA electronic annotation; ISO sequence orthology; ISS sequence or structural similarity

Genes annotated directly (14):
- Clec4d (C-type lectin domain family 4, member D): enables, ISS; IBA; ISO
- Nod1 (nucleotide-binding oligomerization domain containing 1): enables, IBA; IEA; ISO
- Clec4e (C-type lectin domain family 4, member E): enables, ISS; IBA; ISO
- Asgr1 (asialoglycoprotein receptor 1): enables, IBA; IEA; ISO
- Gzmk (granzyme K): enables, ISS; ISO
- C1qtnf6 (C1q and TNF related 6): enables, IBA; ISO
- Tlr9 (toll-like receptor 9): enables, IBA; IEA; ISO
- Mbl2 (mannose binding lectin 2): enables, IDA PMID:11850428; ISO
- Nlrp6 (NLR family, pyrin domain containing 6): enables, ISS; ISO
- Fcna (ficolin A): enables, ISS
- Nlrp1a (NLR family, pyrin domain containing 1A): enables, IBA; ISO
- Clec4a (C-type lectin domain family 4, member A): enables, IBA; ISO
- Colec12 (collectin sub-family member 12): enables, ISS; ISO
- Fcnb (ficolin B): enables, ISS; IEA; ISO

Genes annotated directly: enables, IEA; ISO (8):
Aim2 Dhx16 Ifih1 Msr1 Nod2 Rig1 Tlr3 Tlr7

Genes annotated directly: enables, ISO (6):
- Tlr5 (toll-like receptor 5)
- Tlr2 (toll-like receptor 2)
- Clec7a (C-type lectin domain containing 7A)
- Dmbt1 (deleted in malignant brain tumors 1)
- Trim5 (tripartite motif-containing 5)
- Clec12a (C-type lectin domain family 12, member A)

Genes annotated directly: enables, IBA (16):
- Asgr2 (asialoglycoprotein receptor 2)
- Cd207 (CD207 molecule)
- Cd209a (CD209a molecule)
- Cd209al3 (CD209a molecule like 3)
- Cd209d (CD209d molecule)
- Cd209e (CD209e molecule)
- Cd209f (CD209f molecule)
- Cd209fl1 (CD209f molecule like 1)
- Clec10a (C-type lectin domain containing 10A)
- Clec4a3 (C-type lectin domain family 4, member A3)
- Clec4b2 (C-type lectin domain family 4, member B2)
- Clec4f (C-type lectin domain family 4, member F)
- Clec4g (C-type lectin domain family 4, member G)
- ENSRNOG00000069757
- Nlrp1b (NLR family, pyrin domain containing 1B)
- Pycard (PYD and CARD domain containing)

Further genes annotated to more specific terms (17):
- Ptafr (platelet-activating factor receptor)
- Pglyrp4 (peptidoglycan recognition protein 4)
- Pglyrp2 (peptidoglycan recognition protein 2)
- Pglyrp1 (peptidoglycan recognition protein 1)
- Tlr4 (toll-like receptor 4)
- Pglyrp3 (peptidoglycan recognition protein 3)
- Cd180 (CD180 molecule)
- Zbp1 (Z-DNA binding protein 1)
- LOC134486712 (platelet glycoprotein 4-like)
- Cd36l1 (CD36 molecule like 1)
- Cd36 (CD36 molecule)
- LOC134485743 (peptidoglycan recognition protein 3-like)
- Tlr1 (toll-like receptor 1)
- Tlr6 (toll-like receptor 6)
- Cd14 (CD14 molecule)
- Ly96 (lymphocyte antigen 96)
- Scarb1 (scavenger receptor class B, member 1)

GO term: pattern recognition receptor activity
Combining with a pathogen-associated molecular pattern (PAMP), a structure conserved among microbial species to initiate an innate immune response.
Identifier: GO:0038187
Synonyms: PRR; PRR activity
Parent terms: is a signaling receptor activity
Child terms with annotated genes: polysaccharide immune receptor activity (1); lipopolysaccharide immune receptor activity (9); peptidoglycan immune receptor activity (5); lipoteichoic acid immune receptor activity (4); double-stranded RNA immune receptor activity (2)
